# right atrial isomerism

Organism: Mus musculus
Source: Alliance of Genome Resources disease annotations
Evidence codes: IEA electronic annotation; TAS traceable author statement

A visceral heterotaxy that is characterized by complete atrioventricular septal defect with a common atrium and univentricular AV connection, total anomalous pulmonary drainage, and transposition or malposition of the great arteries and that has material basis in homozygous mutation in the GDF1 gene on chromosome 19p12.

Associated genes (4):
- Zic3 (zinc finger protein of the cerebellum 3): implicated via orthology, IEA based on zic3 (Dre)
- Cfc1 (cryptic, EGF-CFC family member 1): implicated, TAS (Cfc1<tm1Cbm>) PMID:10574770; TAS (Cfc1<tm1Mms>) PMID:10521397
- Acvr2b (activin receptor IIB): implicated, TAS (Acvr2b<tm1Enl>) PMID:9242489
- Gdf1 (growth differentiation factor 1): implicated via orthology, IEA based on GDF1 (Hsa)

Identifier: DOID:0060856
Synonyms: Ivemark syndrome; right atrial isomerisms; right atrial isomerism with asplenia
Parent terms: is a visceral heterotaxy; is a autosomal recessive disease
